regulation of cellular amino acid metabolic process
Homo sapiens, miEAA, miRPathDB GO Biological process mature

microRNAs (4):
- hsa-miR-92a-3p
- hsa-miR-324-5p
- hsa-miR-186-5p
- hsa-miR-331-3p
